Organism: Homo sapiens
Source: ChEA3 tissue library, adipose
Content: genes co-expressed with the factor in samples of this tissue

Co-expressed genes (300):
ANXA8, CARNS1, BCHE, LRRN4, TCEAL2, CLDN1, KLK11, ANXA8L1, FAM110C, RPRM, EPS8L1, KNDC1, SMPD3, SLC28A3, CGN, BICDL1, BNC1, ALDH1A2, MSLN, MYRF, DPYS, SERTM1, SMTNL2, KLK8, EPCIP,
KLK7, TCEAL6, GATA5, ALOX15, RSPO1, OGN, ITLN2, TMEM255A, CCT7P2, ASTN1, CA11, DRC11, EZR, DISP1, ANGPTL7, TGM1, CFI, CYP2J2, CRB2, RAET1E, FAM153B, RP11-96K14.1, RP11-652G5.2, COL6A4P2, IL18,
CFB, SYT4, SCEL, RARRES1, VIPR2, PCDH20, CGNL1, NELL2, PAGE4, CXADR, MMP24, UPK1B, C19orf33, LYPD6, SLC39A8, IL20, CBLN4, LSAMP, KCNA4, KCTD8, CDH3, CCL21, HSD17B6, OSR1, DSC3,
DAPK1, KLK5, ADGRG6, NXPH2, MAPK15, GALNT9, TMEM151A, MST1, ILDR2, GAS1, AADACL2, SLPI, ADGRD1, PHYHIP, DLG2, CLDN15, MYO5B, FAM153A, INMT, KLK12, SGPP2, DDX25, FLRT2, BCO2, CBLN2,
AC090954.5, FGF1, PKHD1L1, VTN, ATP5MC1P5, PTN, MUC16, UPK3B, GOLGA2P7, MCTP2, C3, CMAHP, FAM153CP, FRAS1, ROBO3, KCNH5, MET, GATA6, ISL1, NPNT, PROCR, ODAD2, IGSF9, LY6H, GRAMD1C,
TNFSF14, RHOU, REEP1, PIP5K1B, PTPRZ1, PWWP3B, SUCO, HPR, ZBTB7C, DNAJC22, BBS12, NELL1, SGO2, CES5AP1, ITGB8, TMOD1, IGHV1OR16-3, HOOK1, DNALI1, FLRT3, TFF3, EFNB3, PRG4, WNT10A, CDON,
KRT8, OLFML1, EMB, TM4SF1, RP11-466H18.1, HHIP, GRB7, ENTREP2, UBXN10, MEIS1, NR2F1, TSPYL2, TOB1, AOX1, TIMD4, MST1R, ATP7B, KCNT2, GJA1, NSG1, ARFGEF3, MISP, TMEM98, SUSD5, PTPRQ,
CLIC5, MSLNL, MGARP, PRLR, LHFPL3, JCHAIN, SLAIN1, OTC, SBSPON, GAL3ST2, NHERF4, OBSCN, C4A, BEX2, TSPOAP1, RAB40A, WNT2B, RIMBP2, RPL21P75, SLC6A3, IGFBP1, HEG1, LRP2, ITLN1, MAPK6P2,
C4B_2, BCAS1, CRLS1, CD200, CLEC4M, RERG, CDCA7L, TMOD2, IGHG4, SGK1, CFC1B, RASSF7, EVPL, C2, PDPN, CYP39A1, FAR2P3, SEMA3B, WWC1, HNRNPA1P33, HNRNPA1P11, KCNK5, FRMD4B, FAR2P2, LRRTM1,
MFSD2A, KLK10, LXN, PITPNM3, CSGALNACT1, RGL1, NAP1L2, TMX4, SNCAIP, RSPH1, PRR15, EDARADD, FHIP1A, TNK1, SORBS2, LONRF2, DTX3, SLC25A29, LPAR5, LRRC3B, FEM1AP2, DPP10, ASPHD1, AC025335.1, BCO1,
ASIC2, PDK4, WFDC6, BOC, TTC9, ID4, ATP11A, NALF1, C4BPA, CACNG4, SULF1, PDLIM3, PTGIS, C1QTNF3, TSC22D3, TGFB3, CYP21A1P, PRIMA1, NKX2-3, CFAP46, NEBL, PKD2, DSCAML1, TRAF5, LMNTD2,
NPHS1, CRISPLD1, NEO1, C1RL, PLXNB1, FOLH1, SLC4A9, SMOC2, BMP3, NEU4, RHPN2, PABPC1L, IGHG3, SPANXN1, ENPP7P11, AQP9, ARRDC3, RP11-359M6.2, MGP, IFT140, CFAP43, LRRC1, RIPK4, SALL2, FOSL2

Transcription factor: WT1 (WT1 transcription factor)
